8MGBA
Homo sapiens, Harmonizome dataset CCLE Cell Line Gene Expression Profiles

Set type: cell line
Association: gene-cell line associations by differential expression of gene across cell lines
Measurement: gene expression by microarray

High expression (270):
RNF17, TMEM50B, CHI3L1, DDOST, LOC729970, PACRG, SPANXA2-OT1, ADPRS, HSPA5, CRISPLD1, IFI35, IFI44L, UBXN6, TMED7, MANF, HSP90B1, POLR2K, IFI44, LMOD3, RORB, DNAJC3, EIF4G3, LINC00619, BTBD8, HTR7,
DBT, RARRES2, FBXO32, SAMHD1, FKBP2, GBP1P1, CRELD1, CRELD2, PLA2G2D, SLC30A7, MUC15, ACTR3C, HMGCL, NAA11, LOC440028, ATP8A2, FRZB, LINC00470, BBS9, TDRG1, TMUB2, DCAF13, EIF3I, PPIL1, EZHIP,
DNAJC8, RPL10L, CSRP3, MYDGF, XAF1, LIN37, TM2D1, CZIB, AGO3, CRISP2, OXGR1, CSGALNACT2, CHRM5, PTGFR, ZNF385D, WARS2, ZNF365, TAF12, LINC00525, COX7B2, FOXR2, CHRNA9, CNTN4, TMEM258, LOC100130964,
B3GAT3, SLC12A8, ZNF829, DNAJB11, TCEANC2, PLSCR1, TMEM223, TMED5, DR1, INSYN2A, KLHDC7B, MX1, EPHX4, CD58, PFDN6, RTP4, CFB, SAG, ADAM21, ZNF26, GBP2, DPH2, ECRG4, SDF2L1, CA3,
PTGDS, TUBA3C, EXTL2, TMEM69, SNIP1, UBAC2, ETNPPL, C1orf122, GBP1, TRMT112, POLR2G, CHMP5, CH25H, POMGNT1, CDH12, PAGE4, MEGF10, LOC100507564, GNAI3, C5orf58, TNFSF4, PHTF1, PIGV, PAGE1, TMEM50A,
MED29, PSENEN, LOC284561, TMEM138, PARP9, BECN1, DDIT4L, KCNJ15, TMEM67, TRAPPC13, ELOA, MAN1A2, MAGEA4, RSRP1, BCAS2, CHRNA1, DERL2, UBXN2B, RMDN1, ULBP1, RING1, BTF3L4, ADGRE1, ZZZ3, SLU7,
C3orf80, PPP4R3C, VEGFB, TLR8-AS1, PPDPFL, MAGEA10, SLC71A1, LOC339803, TXNDC12, PIP4P2, POGLUT1, WDR3, MT1M, LTN1, ZNF684, SZRD1, LOC100506325, ZNF568, KCNIP4, RMDN2, OSTC, GXYLT2, BTN3A1, C7orf57, ZMYM5,
DNAJB5, NPFFR2, UTP11, DRC11, ECHDC2, HSD11B1, ELOC, CDKN2B, ZNF383, DDO, OSBPL9, PARP14, TNN, PGM1, ARFGAP3, AP1AR, MDGA2, PDIA6, SLFN13, RBBP4, VPS25, BTNL3, RBMXL1, ANKRD13C-DT, TRIM5,
VANGL1, GRAMD2B, DTX3L, ANKRD45, C1orf52, ARL6, OAS2, GBP4, ALG12, FOLR1, FADS2, EBAG9, NECAP2, MAGEA11, ZNF585B, TAC1, RAP1A, PDIA3, CCDC30, LOC100506713, EPSTI1, DMAP1, IFIH1, SHFL, IL31RA,
ZNF226, MINPP1, MIER1, SBSN, LINC00460, NLGN4X, PDE7B, TIMMDC1, ZNF620, GDAP2, GAL3ST3, C6orf89, KTI12, SIKE1, GNL2, BMAL1, SPINK2, ZNF268, ADAMTSL3, SLCO2A1, RAB42, POP4, MCOLN3, TMEM59, HCG18,
INHBE, LOC339975, TMEM179B, FADS1, ZNF252P, EYA1, PASD1, TRAPPC3, KRT75, RB1CC1, SCP2, TPTE, DNALI1, BTN3A3, C7orf25, ZNF283, DDX60, IFT25, PIBF1, TMEM184C

Low expression (807):
LOC100505985, LOC283914, ZNF460, HAO1, LRRC4B, HPR, ATP8B5P, CEACAM3, STH, ABCA17P, ZNF805, KCTD4, RNF217-AS1, LILRA5, ATCAY, LRRC4, ZNF444, OLFM3, PCDHB13, TMPRSS6, LOC100131496, ESRRB, CACNA1S, DUSP8, TGM1,
MRPS5, CRYGD, KCNK10, CBLIF, IRAK3, HPS1, SHANK1, AFF2, WDR24, FBN3, SLC6A3, MIP, SPMIP5, KLK2, TAF7, RHD, PRDM13, MAPK8IP3, GABRG3, CABP5, C5orf47, TLR5, OCLM, AKAP14, LMF1,
TKTL2, PCDHGA9, FARP2, PLEKHH3, LHFPL3, LOC100287576, CDHR5, MMP15, KDM4B, DLL1, TRAP1, CRABP1, IL10, CDH22, MS4A14, TRIM50, CRYAA, PTCHD1, FAM47C, KLF8, SLC32A1, ZNF787, SAMD3, LILRA2, ACP4,
SIK2, LOC286359, CACNA2D2, DDX25, GFRA3, SPACDR, SLC22A11, APOB, CLCA2, PCDHB8, PROX1-AS1, FLJ20712, CIRBP-AS1, STMN2, FAM227B, IGLV3-25, MUC16, MORN1, CSF3, GCM2, OLFM2, COL28A1, CYP4F8, DKFZP434A062, LOC286083,
SYT16, AXIN1, SLC22A16, SLC25A33, GRIN2B, CLEC12B, EML2, DUOX2, LOC389332, BCL2L10, TAFA5, DEUP1, LOC283038, KRTAP9-9, PPEF2, ANGPT2, TBX6, LOC151174, MEP1A, TAS2R9, TFAP2B, FLJ30679, CST13P, COL10A1, F11,
PCDHB9, CWH43, HTATIP2, PKD1L1, TMEM196, SOX6, HUWE1, DEFA5, GPR4, LINC00293, CRISP1, ANO4, KDM3B, PCF11, ZNF746, GLI2, TMEM190, IGSF21, LOC574538, SNCB, ANKRD16, ZNF304, EMILIN3, KIF25, CACNA1B,
TLL2, CCDC141, ASB15, ABO, C19orf25, FASLG, TEX35, ZNF548, ERLN, MYH2, SOX8, ZNF264, FAM110A, PPP2R2A, SLC6A2, TMEM221, RAB9BP1, FAM170B, BCL6B, IGSF9B, NAPSA, ANKRD33, PPP6R1, DNM2, TCHH,
SMC1B, F9, PLCZ1, NAALADL1, LOC100506526, GZMH, PGGHG, PSG4, PCSK2, LOC283731, LRRN3, XPNPEP2, SLC24A3, ADAM20, LRRN2, CCSER1, PCDHB18P, CLEC14A, FOXP3, PLA2G2E, SP7, DEFB129, CHRNA6, LOC51145, GCNT4,
FBP1, GSK3A, GREB1L, ZNF398, LARGE2, ANKRD49, ADAP1, NDST4, CR1, NDUFA10, BHLHE22, NEU4, ADAM30, PCDHA2, SPATA31H1, HAS1, ABLIM2, LOC100506071, TCL6, GRID2, KCNN2, TBX4, CCNQ, UTY, OTOGL,
CABP1, DDI1, CYP2B6, RMST, SUN5, NYAP2, LOC100507065, SLC39A5, CACNG1, CASP12, SPSB4, PCARE, WIZ, SELE, PGK2, ZSCAN4, C6, KCNA6, LINC00305, SFTPC, THAP4, CLPS, ZNF71, NRAP, MZT2A,
ZNF221, AGAP11, BAIAP2L2, KRTAP4-4, GFAP, ACHE, CATSPERE, FGF17, UPB1, GIGYF1, SUSD5, SCN7A, KIAA1549L, SRCAP, KDF1, ST8SIA3, VWCE, FES, TNFRSF11A, ARID2, CDX4, BTBD17, PHOX2A, CD36, ZNF667,
LOC100506571, CNTN2, SIRAL2, TAFAZZIN, CNGB1, SLC17A7, UMODL1, POU5F1P3, PCAT4, OLFM4, LCN10, CACNA1A, SLC60A1, IGHE, CD86, GAPDHS, ZNF512, BPIFC, ATP5MC3, GPRIN1, DCAF4L2, ZBTB45, ROS1, TRAV20, EPHA8,
SIRPD, VIPR1, LINGO3, MS4A6E, FABP4, HOXC12, BAHCC1, NOX3, NOTCH1, FGL2, SOX14, FLNB-AS1, ITPK1, FKBP6, TEX47, MEIOC, IL2RA, AMER3, FGF3, LINC00685, CIMAP2, ASPNAT, CRH, H4C13, MORC2,
BUD13, PCP4L1, FRMPD4, TREM2, ENPP7, HHLA1, FGF16, MYCL, ATG4B, LOC284788, OPTC, C2CD4A, LOC100507600, LRRC3, IL21, SPINK7, IPCEF1, HCRT, SCAF11, SLITRK3, DISP3, OR12D3, B3GNT4, L1TD1, LMAN1L,
SLC19A4P, PTCRA, BAALC-AS2, FLG2, DCDC2B, MFAP5, MC3R, LTBR, LINC00307, CLEC7A, TMEM132B, IQCF2, SLC47A2, MPIG6B, PDYN, STX19, HDDC3, CPNE7, PCDHA3, PHF2, PLG, DEFB118, VPS26B, KCNV2, IQCF5,
ELSPBP1, OR2W1, CLVS2, CFAP97D1, EFCAB6, SLCO1B1, MAGEL2, PRSS58, LOC401134, USP7, TRAV34, NSG1, ERCC2, NPPC, MUC3A, HOXB-AS3, FHIP2B, CSTL1, GRPR, GNGT1, LRRC15, MC2R, DAB1, RNF186, NHEG1,
CTDP1, SHC3, RNF32-DT, TRAF3IP3, CST6, CNR2, TRABD, SSBP4, LOC100505609, HRH3, DSCAML1, EPHA10, SCGB1D1, SACK1H, TFEC, CNOT4, USH1G, KRT14, MS4A7, KCNJ12, GNB1L, R3HDML, TEX11, ADGB, LINC00051,
TARS3, CASP5, TAS2R3, SACK1A, GH2, ATP1A4, ADAD2, CER1, LOC100130548, FRMD8P1, MYADML2, LZTS1, GARIN5B, ZC3H12B, TLE3, ABCD1, MASP2, CORO7, TRAV12-2, DNAH10, PLXNA4, FNBP4, MIR1-1HG, LGSN, MICAL3,
INPP5D, FAM194C, ADH7, F13B, CST9, NRF1, COLEC10, VWA5B1, NIBAN3, GK2, MYOM2, PPP3R2, MMP20, NTSR1, LPCAT1, SLC6A5, MOG, SYT2, CREG2, TMEM35A, LINC00458, SLAMF1, TCFL5, KRT33B, CFAP221,
OCA2, GUCY2F, C11orf42, TAL2, SNHG7, RNF126P1, RBFOX1, CPXCR1, FPGS, TTTY11, IL5RA, SEL1L2, ERBB4, DNM1P46, NEFM, SOST, SFRP1, TRPM3, FBXL16, VSX1, CHGA, FHIP1A, VAV2, CYMP, KRT13,
TKTL1, LINC02905, CAMSAP3, TTR, ANGPTL4, FMO1, LOC100131347, HEXA-AS1, NXPH1, CELF1, FLT1, CCDC85C, ADAMTS8, HES2, VN1R1, TAGAP, CACNG4, GPRIN2, ADGRG7, NR2E3, CCDC196, SFTPA2, LEP, REEP4, DCUN1D5,
SNAI3, LOC283335, PADI1, SCRG1, MAB21L2, CAMKK1, RTP1, TTTY15, C1QTNF4, FLYWCH1, EFCAB5, PNCK, PTCH1, EXOC3L4, PKMYT1, KMT2A, LOC285740, STAB2, MGAT3, LCN8, RANBP2, TAAR9, KCTD1, OXT, AGTR2,
FGF14-IT1, PSORS1C3, TRMT9B, EMILIN2, SLCO1C1, PRR32, KRABD1-AS1, FLJ32154, SYT5, PON3, SCTR, ANGPTL8, TNPO2, EPX, LOC100505811, TMEM74B, KLHL6, DTX1, MGC12916, SUFU, SMPD2, PCDHGC4, TSPEAR-AS2, MZT2B, CASZ1,
SPRN, GABRR3, SLC5A5, NFRKB, C15orf32, IL33R, EXOC3L1, C11orf65, MAP6, H2AX, KERA, PTPN5, TFCP2L1, SLC1A2, TDH, PRKCG, TRIM29, NCR1, POU2F3, HS3ST3B1, DNAH14, LINC00319, PRSS21, ATP2B3, SLIT3,
RAB37, ZNF865, MS4A15, TLR9, ADRB3, WNT8B, FLJ31356, CARMN, LINC02877, LINC00615, GRIA1, VPS4A, LOC100130950, FAM216B, NRTN, BICRA, RPS6KA2, DNAJC9-AS1, LINC00410, MPEG1, GPR26, MPL, GRM2, SMOC2, LAX1,
CDK12, KCNJ3, CRY2, SMIM21, AOC4P, TNIP3, CACNG3, DMRTB1, NUDT13, TIFAB, OPCML, DNAH1, UBE4A, DIS3L, TPSD1, LOC389906, LOC100506406, NELL1, SH3GL1P2, SLC26A8, MOV10L1, ZSCAN5A, SGSM1, NOTUM, DPP6,
FKSG29, HPN, LOC100505912, KRTAP10-11, SRCIN1, KIF12, DNAH12, GATA5, SCARA5, LOC100129104, FGF6, SGCD, ABCB11, TNP1, LOC253044, MYCN, RGS13, EXTL1, NACC2, P2RX2, KCNQ1, PLA2G2F, NANOS3, FAT3, C1QA,
IQCF4P, ZNF592, AK7, HAND1, SLC7A14, ENDOG, RUNDC3A, SEMA6C, ARF5, INSL6, S100A7A, PNOC, CEACAM5, AP2A2, FCRL4, ST8SIA2, LOC644135, FOXE1, MGC27382, FIGLA, KRTAP7-1, ZFY, LOC93432, ULBP3, ACAT1,
ANKAR, NLRP7, RAX, PBOV1, HOXC11, TM4SF18, RIMS1, GPR65, MIR7-3HG, CDH9, KNG1, HYAL6P, VSIG2, LOC100505564, RAD21L1, LHX4, APOBR, IKZF1, PAFAH1B2, PTPN3, SV2B, CTSK, MDS2, ADCY3, ESM1,
AGFG2, PKNOX2, LOC100505841, DDC, SERPINB13, CATSPER3, HECW1-IT1, PCDHA9, LAMB2P1, ELANE, ITGB6, LINC01549, SCGN, EMX2, TIGD3, ACKR5, CEP164, FER1L6-AS1, MYOT, CNOT3, OPN5, RPGRIP1, NRL, FUT3, UPK3A,
NR0B1, PGC, TICRR, CLDN5, RBMXL2, PATE1, CHIT1, WNT2, HMGB3P1, SMIM43, SLC24A2, CIMIP4, FPR2, FSCB, PTK6, CST4, ALX4, ERG, HHLA2, IGDCC3, CA5A, LMTK2, DBH, PITRM1, GABARAPL3,
HBQ1, SIGLEC5, SOAT2, DRC2, GPR37L1, C1orf159, ADAMTS17, LOC100506379, CXCR1, TSNARE1, SEMG1, NR4A1, GFI1B, SLC34A3, TMEM225, TRPC6, LOC100506489, TUBGCP6, LINC01553, LRGUK, NSMF, SLC13A5, PALM3, TRAV10, LRAT,
LARGE1, S100B, PRPS1L1, CPO, SMTN, PCGEM1, ZXDB
